phospholipase C-activating dopamine receptor signaling pathway
Xenopus tropicalis, Gene Ontology annotations

A phospholipase C-activating receptor G protein-coupled receptor signaling pathway initiated by dopamine binding to its receptor on the surface of a target cell, and ending with the regulation of a downstream cellular process, e.g. transcription.

Identifier: GO:0060158
Parent terms: is a phospholipase C-activating G protein-coupled receptor signaling pathway; is a G protein-coupled dopamine receptor signaling pathway
Aspect: biological process
Evidence codes: IBA biological aspect of ancestor

Genes annotated directly: involved in, IBA (5):
- drd2 (dopamine receptor D2)
- drd4 (dopamine receptor D4)
- gna11 (guanine nucleotide binding protein (G protein), alpha 11 (Gq class))
- gna14 (guanine nucleotide binding protein (G protein), alpha 14)
- gna15 (guanine nucleotide binding protein (G protein), alpha 15 (Gq class))
